XPOT
Homo sapiens, miEAA, miRTarBase mature

microRNAs (56):
- hsa-miR-6835-3p
- hsa-miR-6858-5p
- hsa-miR-1245b-5p
- hsa-miR-6782-3p
- hsa-miR-1224-5p
- hsa-miR-410-3p
- hsa-miR-1199-5p
- hsa-miR-548l
- hsa-miR-4757-5p
- hsa-miR-1294
- hsa-miR-4650-5p
- hsa-miR-5011-5p
- hsa-miR-190a-3p
- hsa-miR-6807-5p
- hsa-miR-3142
- hsa-miR-640
- hsa-miR-92a-3p
- hsa-miR-6790-3p
- hsa-miR-3915
- hsa-miR-1252-3p
- hsa-miR-377-5p
- hsa-miR-378a-5p
- hsa-miR-6744-3p
- hsa-miR-16-5p
- hsa-miR-4422
- hsa-miR-6513-3p
- hsa-miR-205-5p
- hsa-miR-212-5p
- hsa-miR-4724-3p
- hsa-miR-6083
- hsa-miR-186-3p
- hsa-miR-9-3p
- hsa-miR-449b-3p
- hsa-miR-200a-3p
- hsa-miR-4784
- hsa-miR-342-3p
- hsa-miR-3150b-3p
- hsa-miR-8079
- hsa-miR-150-5p
- hsa-miR-3163
- hsa-miR-6751-3p
- hsa-miR-1245a
- hsa-miR-140-3p
- hsa-miR-1277-5p
- hsa-miR-6821-3p
- hsa-miR-6086
- hsa-miR-4689
- hsa-miR-6778-3p
- hsa-miR-6878-3p
- hsa-miR-1-3p
- hsa-miR-4433b-3p
- hsa-miR-548n
- hsa-miR-30a-5p
- hsa-miR-141-3p
- hsa-miR-655-5p
- hsa-miR-4312
